# regulation of muscle hypertrophy

Organism: Homo sapiens
Source: Harmonizome dataset GO Biological Process Annotations 2015
Set type: biological process

Any process that modulates the frequency, rate or extent of muscle hypertrophy. (Gene Ontology, GO_0014743)

Genes (28):
- AGT (angiotensinogen)
- GLRX3 (glutaredoxin 3)
- MLIP (muscular LMNA interacting protein)
- MTPN (myotrophin)
- ADRB1 (adrenoceptor beta 1)
- ADK (adenosine kinase)
- BMP10 (bone morphogenetic protein 10)
- PRKCA (protein kinase C alpha)
- IL6ST (interleukin 6 cytokine family signal transducer)
- AKAP6 (A-kinase anchoring protein 6)
- IGF1 (insulin like growth factor 1)
- GSK3B (glycogen synthase kinase 3 beta)
- AKAP13 (A-kinase anchoring protein 13)
- GSK3A (glycogen synthase kinase 3 alpha)
- SLC9A1 (solute carrier family 9 member A1)
- RGS2 (regulator of G protein signaling 2)
- LMCD1 (LIM and cysteine rich domains 1)
- CAMK2D (calcium/calmodulin dependent protein kinase II delta)
- PDE5A (phosphodiesterase 5A)
- CAV3 (caveolin 3)
- ATP2B4 (ATPase plasma membrane Ca2+ transporting 4)
- PPP3CA (protein phosphatase 3 catalytic subunit alpha)
- P2RX4 (purinergic receptor P2X 4)
- TRPC3 (transient receptor potential cation channel subfamily C member 3)
- MSTN (myostatin)
- COL14A1 (collagen type XIV alpha 1 chain)
- EDN1 (endothelin 1)
- PI16 (peptidase inhibitor 16)

Link: http://amigo.geneontology.org/amigo/term/GO:0014743
